Organism: Homo sapiens
Source: Enrichr library Metabolomics Workbench Metabolites 2022
Set type: enzymes and proteins linked to a metabolite
Resource: https://www.metabolomicsworkbench.org/

Genes (17):
UGT1A10, UGT1A3, UGT1A4, UGT1A5, UGT1A6, UGT1A7, UGT1A8, UGT1A9, UGT2A1, UGT2A2, UGT2B10, UGT2B11, UGT2B15, UGT2B17, UGT2B28, UGT2B4, UGT2B7

Gene list: Estrone 3-Glucuronide
